WP_OMEGA_3_FATTY_ACIDS_IN_SENESCENCE
Homo sapiens, MSigDB 2026.2.Hs, WikiPathways

Omega 3 fatty acids in senescence

Exact source: WP5432

Members (31):
CYP1A2, CYP2D6, CYP3A4, PTGS1, FADS2, CYP2C9, ALOX5, PTGIS, LTC4S, CYP2E1, PTGDS, EPHX2, ALOX15B, PLA2G4A, TBXAS1, FADS1, LTA4H, PTGS2, ELOVL5, GPR32, PTGES, DPEP1, GGT1, HPGD, FPR2,
GSTM4, ALOX12, ELOVL2, CYP2C8, ALOX15, GSTP1
